Set: Monkeypox virus bifunctional IL-1-beta-inhibitor
Species: Homo sapiens
Database: Enrichr library Virus-Host PPI P-HIPSTer 2020
Set type: human proteins that interact, or are predicted to interact, with a virus or viral protein
Resource: http://phipster.org/

Genes (115):
ADRB2, ALPK2, ALPK3, APP, ARHGEF4, ARRB2, ATM, ATP1B1, B2M, BAG3, BGN, BRCA1, CD8A, CEACAM16, CLMP, CRLF2, CSNK2A1, DCC, DIAPH1, DSCAML1, EGFR, ELAVL1, EPHA7, ESAM, EVL,
EZR, FASLG, FCRLA, FLNA, FLNB, FMNL1, FN1, GRB2, HEPACAM, HMCN2, HSPG2, IGDCC3, IGF1R, IL10RB, IL1B, IL1RAP, IL1RAPL1, IL36G, ITGA4, ITGB1, KAZALD1, KIR3DS1, L1CAM, LILRA5, LILRB1,
LILRB2, LRFN4, LRIG1, LSAMP, MEX3C, MSN, MUSK, MXRA8, MYBPC2, MYBPC3, MYBPH, MYBPHL, MYLK, MYOM1, MYOM2, NPM1, NRG1, NRG2, OBSL1, PALLD, PAPLN, PFAS, PKD1, PRKAB1, PSG11,
PSMD4, PTPRQ, PXDN, RAD23B, ROBO1, ROR2, SDK1, SFN, SIGLEC1, SIGLEC6, SIGLEC8, SIRT1, SMAD3, SQSTM1, SRC, SRPK2, STAT1, STAT3, SUMO2, TMIGD1, TP53, TRB, TRBC2, TRDC, TRGV3,
TTN, TUBB, UBC, UBD, VARS1, VCAM1, VCP, VEGFA, WASF1, YWHAB, YWHAE, YWHAG, YWHAH, YWHAQ, YWHAZ
